Organism: Danio rerio
Source: ZFIN single-gene phenotypes, by affected structure or process (part 2 of 4)
Aspect: zebrafish anatomy
Further genes annotated only to more specific terms: 597

Genes whose perturbation gives this phenotype, continued:
- septin9a: (increased accumulation blood) WT + MO2-septin9a ZDB-PUB-100601-5; (increased accumulation blood) WT + MO1-septin9a ZDB-PUB-100601-5; (edematous) WT + MO2-septin9a ZDB-PUB-100601-5; 2 more
- jun: (decreased size) TU + MO2-jun ZDB-PUB-080326-27
- ephb4a (eph receptor B4a): (blood circulation absent) sd2Tg; y1Tg + MO3-ephb4a ZDB-PUB-140520-6; (blood circulation absent) sd2Tg; y1Tg + MO2-ephb4a ZDB-PUB-140520-6; (decreased length) WT + MO1-ephb4a ZDB-PUB-070409-26; 1 more
- dstyk: (kinked) dstyk<cq75/cq75> (AB) ZDB-PUB-200128-2; (undulate) dstyk<cq75/cq75> (AB) ZDB-PUB-200128-2
- mych: (decreased size) AB + MO1-mych ZDB-PUB-080501-11
- unm_tj2a: (curved) unm_tj2a<tj2a> ZDB-PUB-060503-2
- uchl5: (curled) AB + MO1-uchl5 ZDB-PUB-100105-30
- aldh7a1: (bent) AB/TL + MO2-aldh7a1 ZDB-PUB-140710-9
- dlc: (quality) dlc<y56/y56> ZDB-PUB-060503-2; (quality) dlc<y70> ZDB-PUB-060503-2
- f2: (morphology) WT + MO1-f2 ZDB-PUB-090518-21
- usp15: (curled) AB + MO1-usp15 ZDB-PUB-100105-30; (necrotic) AB + MO1-usp15 ZDB-PUB-100105-30
- apc: (curved dorsal) apc<hu745/hu745> ZDB-PUB-180314-2
- nusap1: (decreased size) AB + MO1-nusap1 ZDB-PUB-110110-20; (increased curvature) AB + MO1-nusap1 ZDB-PUB-110110-20
- ctcf: (shape) WT + CRISPR1-ctcf ZDB-PUB-180504-13; (curved dorsal) ctcf<hi870Tg/hi870Tg> ZDB-PUB-070711-15; (increased curvature) WT + MO3-ctcf ZDB-PUB-110207-26; 2 more
- mir15a-1: (truncated) WT + MO1-mir15a-1 ZDB-PUB-090511-8
- naa10: (curved) WT + MO1-naa10 ZDB-PUB-150808-2
- st8sia3: (morphology) WT + MO1-st8sia3 ZDB-PUB-080227-20
- sec61a1a: (curved dorsal) sec61a1a<hi2839bTg/hi2839bTg> ZDB-PUB-060616-39; (curved dorsal) sec61a1a<hi1058Tg/hi1058Tg> ZDB-PUB-060616-39
- lamb1a: (shortened) WT + MO2-lamb1a ZDB-PUB-130709-51
- unm_tm267b: (curved) unm_tm267b<tm267b> ZDB-PUB-060503-2
- cdkl1: (kinked) AB + MO1-cdkl1 ZDB-PUB-110713-71
- atp1a2a: (curved dorsal) TU + MO1-atp1a2a ZDB-PUB-121102-40; (curved dorsal) TU + MO1-atp1a2a + MO4-tp53 ZDB-PUB-121102-40
- pacrg (PARK2 co-regulated): (increased curvature) AB + CRISPR1-pacrg + CRISPR2-pacrg + CRISPR3-pacrg ZDB-PUB-221220-6
- unm_m71: (curved ventral) unm_m71<m71> (AB) ZDB-PUB-970210-3; (curved) unm_m71<m71> (AB) ZDB-PUB-060503-2
- mmp17b: (morphology) AB/TU + MO1-mmp17b ZDB-PUB-131112-3; (curved dorsal) AB/TU + MO1-mmp17b ZDB-PUB-131112-3
- pdlim7: (decreased length) WT + MO1-pdlim7 + MO2-pdlim7 ZDB-PUB-071023-5; (bent) WT + MO3-pdlim7 ZDB-PUB-091120-30; (bent) WT + MO4-pdlim7 ZDB-PUB-091120-30
- rps3: (bent) AB + MO1-rps3 ZDB-PUB-061229-22; (bent) AB + MO1-rps3 ZDB-PUB-140317-34
- marcksa: (decreased length) WT + MO2-marcksa ZDB-PUB-110803-56; (curved) WT + MO1-marcksa ZDB-PUB-110803-56; (decreased length) WT + MO1-marcksa ZDB-PUB-110803-56; 1 more
- tjp3: (decreased length) AB + MO1-tjp3 ZDB-PUB-080228-10; (increased curvature) AB + MO1-tjp3 ZDB-PUB-080228-10; (structure) AB + MO2-tjp3 ZDB-PUB-080228-10; 3 more
- pomk: (decreased length) AB + MO1-pomk ZDB-PUB-140614-5; (increased thickness) AB + MO1-pomk ZDB-PUB-140614-5
- unm_tu202: (curved) unm_tu202<tu202> ZDB-PUB-060503-2
- usp33 (ubiquitin specific peptidase 33): (curled) WT + MO1-usp33 ZDB-PUB-100105-30
- dhps: (curved) AB + MO3-dhps ZDB-PUB-240929-11; (curved) AB + MO2-dhps ZDB-PUB-240929-11
- ahi1 (Abelson helper integration site 1): (curved ventral) ahi1<lri46/lri46> ZDB-PUB-170125-1; (curled) WT + MO1-ahi1 ZDB-PUB-111013-17; (curled) WT + MO2-ahi1 ZDB-PUB-111013-17
- way: (movement quality) way<ta85c/ta85c> ZDB-PUB-970210-34; (movement quality) way<ta51x/ta51x> ZDB-PUB-970210-34
- unm_tw29b: (curved) unm_tw29b<tw29b> ZDB-PUB-060503-2
- sam: (quality) sam<tb233a/tb233a> ZDB-PUB-060503-2; (morphology) sam<tb233a/tb233a> ZDB-PUB-970210-12
- rbpjb: (structure) WT + MO1-rbpjb + MO2-rbpjb ZDB-PUB-061116-11
- tbx6: (decreased length) WT + MO1-tbx6 ZDB-PUB-120510-20; (decreased length) tbx6<te314a/te314a> ZDB-PUB-120510-20; (shape) WT + MO1-tbx6 ZDB-PUB-120510-20; 2 more
- slc12a5b: (decreased length) WT + MO1-slc12a5b ZDB-PUB-130118-5
- unm_th242d: (curved ventral) unm_th242d<th242d/th242d> ZDB-PUB-970210-11; (quality) unm_th242d<th242d> ZDB-PUB-060503-2
- vangl1: (curved) WT + CRISPR1-vangl1 + CRISPR2-vangl1 ZDB-PUB-190907-3
- pug: (quality) pug<p37mfb> (AB/TU) ZDB-PUB-060503-2
- tekt1: (curved ventral) WT + MO1-tekt1 ZDB-PUB-171110-3
- unm_m763: (curved dorsal) unm_m763<m763> (AB) ZDB-PUB-970210-3; (quality) unm_m763<m763> (AB) ZDB-PUB-060503-2
- disp1: (curved) disp1<th6/th6> ZDB-PUB-060503-2; (curved ventral) disp1<tf18b/tf18b> ZDB-PUB-970210-11; (curved ventral) disp1<tm15a/tm15a> ZDB-PUB-970210-11; 8 more
- ppp1r12a: (quality) ppp1r12a<hi2653Tg> ZDB-PUB-060503-2
- kif22: (shape) WT + MO1-kif22 ZDB-PUB-120510-20; (decreased length) WT + MO1-kif22 ZDB-PUB-120510-20
- shank3b: (bent) shank3b<fdu201/fdu201> (TU) ZDB-PUB-180406-5
- pi4kb: (increased curvature) WT + MO1-pi4kb ZDB-PUB-090330-11
- niv: (curved ventral) niv<tg229/tg229> ZDB-PUB-970210-5
- ttpa: (malformed) WT + MO1-ttpa ZDB-PUB-121030-15
- agrn: (curvature) WT + MO1-agrn ZDB-PUB-061205-2; (decreased length) WT + MO1-agrn ZDB-PUB-061205-2
- psmd7: (malformed) AB + MO1-psmd7 ZDB-PUB-100105-30
- ruvbl1: (increased curvature) WT + MO3-ruvbl1 ZDB-PUB-040719-10; (curved ventral) ruvbl1<hi1055bTg/hi1055bTg> (AB/TU) ZDB-PUB-171109-10
- arl13b: (curved ventral) arl13b<hi459Tg/hi459Tg> ZDB-PUB-091120-47; (curved) arl13b<hi459Tg> ZDB-PUB-060503-2; (curved) arl13b<hi459Tg/hi459Tg> ZDB-PUB-140821-8; 3 more
- sez6l2: (shape) WT + MO2-sez6l2 ZDB-PUB-120510-20; (decreased length) WT + MO2-sez6l2 ZDB-PUB-120510-20
- bbs4: (morphology) WT + MO1-bbs4 ZDB-PUB-051214-11
- epb41l5: (curved dorsal) epb41l5<b781/b781> ZDB-PUB-080209-7
- hhatla: (shortened) twu34Tg + MO1-hhatla ZDB-PUB-201020-4; (rough) twu34Tg + MO1-hhatla ZDB-PUB-201020-4; (curved ventral) twu34Tg + MO1-hhatla ZDB-PUB-201020-4
- sphk2: (epithelium blistered) sphk2<wcm2/wcm2> ZDB-PUB-150523-9
- plcb2: (curved) AB/TL + MO1-plcb2 ZDB-PUB-200830-4
- stra6l: (curved) stra6l<sa32616/sa32616> ZDB-PUB-200506-1; (curved) stra6l<sa10706/sa10706> ZDB-PUB-171128-15
- pls3: (decreased size) zf195Tg + MO2-pls3 ZDB-PUB-131107-1; (curved) zf195Tg + MO2-pls3 ZDB-PUB-240915-13; (curved) zf195Tg + MO2-pls3 ZDB-PUB-131107-1
- cib2: (curled) WT + MO2-cib2 ZDB-PUB-121010-37; (curled) WT + MO1-cib2 ZDB-PUB-121010-37
- zyg11: (curved) WT + MO1-zyg11 ZDB-PUB-200802-7
- unm_tf206: (curved ventral) unm_tf206<tf206/tf206> ZDB-PUB-970210-25; (curved) unm_tf206<tf206> ZDB-PUB-060503-2
- rps7: (curled) WT + MO1-rps7 ZDB-PUB-110520-25; (curved ventral) WT + MO1-rps7 ZDB-PUB-110520-25
- chrna1: (curved dorsal) chrna1<b107/b107> ZDB-PUB-050920-12
- dnaaf3: (curled) WT + MO1-dnaaf3 ZDB-PUB-120306-22; (curled) WT + MO2-dnaaf3 ZDB-PUB-120306-22
- myoc: (integument absent) myoc<ucl2/ucl2> (AB) ZDB-PUB-210213-9; (integument decreased amount) myoc<ucl2/+> (AB) ZDB-PUB-210213-9
- ino80e: (decreased length) WT + MO1-ino80e ZDB-PUB-120510-20; (shape) WT + MO1-ino80e ZDB-PUB-120510-20
- roga: (curved ventral) roga<m85> (AB) ZDB-PUB-970210-3
- ctr9: (somite border disorganized) WT + MO1-ctr9 ZDB-PUB-070907-8; (decreased length) WT + MO1-ctr9 ZDB-PUB-070907-8
- gon: (degenerate) gon<m407/m407> (AB) ZDB-PUB-970210-18
- flcn: (notochord bent) AB + MO3-flcn ZDB-PUB-160709-3
- unm_tm42e: (curved) unm_tm42e<tm42e> ZDB-PUB-060503-2
- sdr: (quality) sdr<la590> (AB) ZDB-PUB-060503-2
- unm_tg226: (curved) unm_tg226<tg226> ZDB-PUB-060503-2
- apobec2a (apolipoprotein B mRNA editing enzyme catalytic subunit 2a): (curved ventral) AB + MO2-apobec2a ZDB-PUB-100511-4; (curved dorsal) AB + MO3-apobec2a ZDB-PUB-100511-4
- metap2b: (decreased length) WT + MO1-metap2b ZDB-PUB-060921-27
- prmt8b: (curved) WT + MO2-prmt8b ZDB-PUB-130416-8; (curved) WT + MO2-prmt8b + MO5-tp53 ZDB-PUB-130416-8
- dolk: (musculoskeletal movement increased magnitude) dolk<p420/p420> ZDB-PUB-210602-11
- ptpn11a: (curvature) WT + MO1-ptpn11a ZDB-PUB-070711-24
- unm_tz214a: (curved) unm_tz214a<tz214a> ZDB-PUB-060503-2; (curved ventral) unm_tz214a<tz214a/tz214a> ZDB-PUB-970210-25
- nop58: (curved) nop58<hi3118Tg> ZDB-PUB-060503-2; (curved ventral) nop58<hi3118Tg/hi3118Tg> ZDB-PUB-040708-1
- josd1 (Josephin domain containing 1): (necrotic) AB + MO1-josd1 ZDB-PUB-100105-30; (curled) AB + MO1-josd1 ZDB-PUB-100105-30; (hemorrhagic) AB + MO1-josd1 ZDB-PUB-100105-30
- lama1: (curved) lama1<uw1> ZDB-PUB-060503-2; (curved dorsal) lama1<m190/m190> (AB) ZDB-PUB-051207-18
- ttc8 (tetratricopeptide repeat domain 8): (increased curvature) TL + MO3-ttc8 ZDB-PUB-100726-9
- wir: (curved) wir<tm15d/tm15d> ZDB-PUB-060503-2; (curved) wir<ty44a/ty44a> ZDB-PUB-060503-2; (curved ventral) wir<ty44a/ty44a> ZDB-PUB-970210-11; 1 more
- s1pr2: (epithelium blistered) s1pr2<m93/m93> ZDB-PUB-150523-9
- nat10: (curved) AB + CRISPR1-nat10 ZDB-PUB-240222-15
- spi: (curved) spi<tf41a/tf41a> ZDB-PUB-060503-2; (curved) spi<tm143a/tm143a> ZDB-PUB-060503-2; (curved) spi<tl28a/tl28a> ZDB-PUB-060503-2; 32 more
- rps19: (kinked) AB + MO1-rps19 ZDB-PUB-120705-9; (bent) AB + MO1-rps19 ZDB-PUB-061229-22; (curved ventral) WT + MO1-rps19 ZDB-PUB-130905-10; 2 more
- unm_tq254: (curved) unm_tq254<tq254> ZDB-PUB-060503-2
- wnt3a: (decreased length) AB + MO1-wnt3a ZDB-PUB-050318-19; (curved ventral) WT + MO1-wnt3a ZDB-PUB-050215-7
- inpp5e: (curved dorsal) inpp5e<tju62/tju62> ZDB-PUB-160713-11; (kinked) AB/TU + MO1-inpp5e + MO4-tp53 ZDB-PUB-121010-30
- megf10: (bent) megf10<sa13029/sa13029> ZDB-PUB-190704-4; (curled) WT + MO4-megf10 ZDB-PUB-120301-21; (curled) WT + MO1-megf10 ZDB-PUB-120301-21; 2 more
- rps15a: (bent) AB + MO1-rps15a ZDB-PUB-061229-22; (bent) WT + MO2-rps15a ZDB-PUB-180807-13
- tafazzin: (morphology) WT + MO2-tafazzin ZDB-PUB-060703-2; (increased curvature) WT + MO1-tafazzin ZDB-PUB-060703-2; (curved) WT + MO4-tafazzin ZDB-PUB-190517-2; 1 more
- smo: (curved ventral) smo<b641/b641> ZDB-PUB-110110-19; (quality) smo<b577/b577> (AB) ZDB-PUB-060503-2; (curved ventral) smo<b641/b641> ZDB-PUB-070806-9
- klu: (curved ventral) klu<m472/m472> (AB) ZDB-PUB-970210-6; (quality) klu<m472> (AB) ZDB-PUB-060503-2
- inf2: (sarcomere disorganized) WT + MO1-inf2 ZDB-PUB-150619-3
- fxn: (decreased length) WT + MO1-fxn ZDB-PUB-250109-59
- prpf31: (curved) WT + MO1-prpf31 ZDB-PUB-110803-38
- ilk: (skeletal muscle cell retracted) WT + MO2-ilk ZDB-PUB-080429-10; (skeletal muscle cell retracted) ilk<hu801/hu801> ZDB-PUB-080429-10
- hoxb13a: (has extra parts of type somite) hoxb13a<udc4/udc4> ZDB-PUB-240120-4
- birc5a: (curved) y1Tg + MO3-birc5a ZDB-PUB-070523-24; (curved) WT + MO1-birc5a + MO2-birc5a ZDB-PUB-070523-24; (curved) WT + MO1-birc5a ZDB-PUB-070523-24; 1 more
- f3a: (hemorrhagic) TU + MO1-f3a ZDB-PUB-220408-2; (decreased length) TU + MO1-f3a ZDB-PUB-220408-2; (bent) TU + MO1-f3a ZDB-PUB-220408-2
- lmod3 (leiomodin 3 (fetal)): (bent) AB + MO1-lmod3 + MO2-lmod3 ZDB-PUB-140925-3
- bmpr1aa: (decreased size) bmpr1aa<hu4087/hu4087> ZDB-PUB-111025-3
- slc33a1: (deformed) WT + MO1-slc33a1 ZDB-PUB-081217-21
- dre-mir-462: (curved) WT + MO1-dre-mir-462 ZDB-PUB-181127-30; (apoptotic) WT + MO1-dre-mir-462 ZDB-PUB-181127-30
- bcar1 (BCAR1 scaffold protein, Cas family member): (decreased distribution) bcar1<u7000/u7000> ZDB-PUB-201002-160; (decreased amount) bcar1<u7000/u7000> ZDB-PUB-201002-160
- ccdc40: (curved) ccdc40<tm138a/tm138a> ZDB-PUB-060503-2; (increased curvature) ccdc40<to237b/to237b> ZDB-PUB-101209-24; (curved) ccdc40<tl215/tl215> ZDB-PUB-060503-2; 17 more
- unm_ty202: (curved) unm_ty202<ty202> ZDB-PUB-060503-2
- paf: (morphology) paf<m405/m405> (AB) ZDB-PUB-970210-18
- lef1: (lacks all parts of type posterior lateral line neuromast) lef1<la021271Tg/la021271Tg> ZDB-PUB-180607-7; (truncated) WT + MO1-lef1 ZDB-PUB-020115-2; (decreased length) WT + MO1-lef1 ZDB-PUB-020115-2
- supt5h: (decreased length) WT + MO2-supt5h ZDB-PUB-110110-24; (morphology) supt5h<sk8/sk8> ZDB-PUB-081105-15; (curved ventral) WT + MO1-supt5h ZDB-PUB-100719-19; 2 more
- arf1: (increased curvature) WT + MO2-arf1 ZDB-PUB-090330-11
- sox10: (melanoblast decreased amount) sox10<tw11/tw11> ZDB-PUB-001017-1; (melanoblast decreased amount) sox10<t3/t3> ZDB-PUB-001017-1; (melanoblast decreased amount) sox10<tw2/tw2> ZDB-PUB-001017-1
- mpi: (curved) AB + MO1-mpi ZDB-PUB-120822-17
- usb1: (bent) AB + MO1-usb1 ZDB-PUB-150408-8; (bent) AB + MO2-usb1 ZDB-PUB-150408-8
- znf703: (increased curvature) WT + CRISPR1-znf703 ZDB-PUB-150904-15; (increased curvature) WT + MO1-znf703 ZDB-PUB-150904-15
- gko: (curved) gko<w27> ZDB-PUB-060503-2
- tcf7l2: (morphology) WT + MO2-tcf7l2 ZDB-PUB-061205-1
- unm_tm339: (morphology) unm_tm339<tm339/tm339> ZDB-PUB-970210-9; (quality) unm_tm339<tm339> ZDB-PUB-060503-2
- dkk3a: (decreased length) WT + MO1-dkk3a ZDB-PUB-100322-10
- synpo2lb: (curved ventral) WT + MO1-synpo2lb ZDB-PUB-100317-14
- lmo7b: (curved ventral) WT + MO1-lmo7b ZDB-PUB-081203-21; (morphology) WT + MO1-lmo7b ZDB-PUB-081203-21
- inpp5b: (kinked) WT + MO2-inpp5b + MO4-tp53 ZDB-PUB-130710-85; (kinked) WT + MO2-inpp5b ZDB-PUB-130710-85
- hmgb1a: (curved) w25Tg + MO1-hmgb1a + MO2-hmgb1a ZDB-PUB-110317-43; (curved) WT + MO4-hmgb1a ZDB-PUB-110518-55; (curved) WT + MO3-hmgb1a ZDB-PUB-110518-55; 1 more
- otub1a: (curled) AB + MO1-otub1a ZDB-PUB-100105-30
- tmem67: (increased curvature) tmem67<uab14/uab14> (AB) ZDB-PUB-221220-6; (curved ventral) tmem67<uab14/uab14> (AB) ZDB-PUB-221220-6
- htt: (curved dorsal) AB + MO1-htt ZDB-PUB-090217-4; (morphology) WT + MO2-htt ZDB-PUB-070629-2; (morphology) WT + MO1-htt ZDB-PUB-070629-2; 1 more
- slc3a2a: (curved ventral) WT + MO1-slc3a2a ZDB-PUB-120216-9
- hdac1: (neural crest cell present) hdac1<b382/b382> ZDB-PUB-071219-5; (blood circulation arrested) hdac1<hi1618Tg/hi1618Tg> ZDB-PUB-040920-6; (curved) hdac1<hi1618Tg/hi1618Tg> ZDB-PUB-040920-6; 1 more
- oip5-as1: (kinked) oip5-as1<a171/a171> + MO1-oip5-as1 (AB/TL) ZDB-PUB-190109-13; (decreased length) WT + MO1-oip5-as1 ZDB-PUB-120109-1; (kinked) AB/TL + MO1-oip5-as1 ZDB-PUB-190109-13; 5 more
- podxl: (curved) AB + MO1-podxl ZDB-PUB-140101-5
- unm_m679: (curved ventral) unm_m679<m679> (AB) ZDB-PUB-970210-3
- trpc1: (increased curvature) y1Tg + MO1-trpc1 ZDB-PUB-100302-15
- cacng2b: (curved dorsal) AB + MO1-cacng2b ZDB-PUB-150717-9
- fars2: (curved) AB + MO2-fars2 ZDB-PUB-220708-3; (curved) AB + MO1-fars2 ZDB-PUB-220708-3
- pi4kaa: (curved) WT + MO1-pi4kaa ZDB-PUB-091120-17
- cfap298: (curved ventral) cfap298<tj271/tj271> ZDB-PUB-160226-23; (curved) cfap298<tm304> ZDB-PUB-060503-2; (curved ventral) WT + MO3-cfap298 ZDB-PUB-160226-23; 8 more
- znf281b: (deformed) AB/TU + CRISPR2-znf281b ZDB-PUB-240921-5; (deformed) AB/TU + CRISPR1-znf281b ZDB-PUB-240921-5
- insra: (curved) WT + MO1-insra ZDB-PUB-080825-33
- sic: (curved ventral) sic<tm123b/tm123b> ZDB-PUB-970210-11; (curved) sic<ty71/ty71> ZDB-PUB-060503-2; (curved) sic<tm123b/tm123b> ZDB-PUB-060503-2; 1 more
- homer1b: (muscle shortened) twu3Tg + MO1-homer1b ZDB-PUB-130903-21
- mat2aa (methionine adenosyltransferase 2Aa): (aplastic) s843Tg + MO2-mat2aa ZDB-PUB-150106-4; (curved) s843Tg + MO2-mat2aa ZDB-PUB-150106-4
- dnah6: (curved) WT + MO1-dnah6 ZDB-PUB-160227-1
- lepr: (kinked) WT + MO1-lepr ZDB-PUB-120802-10
- usp3: (curled) AB + MO2-usp3 ZDB-PUB-100105-30
- usp4: (curled) AB + MO1-usp4 ZDB-PUB-100105-30
- ahcyl1 (adenosylhomocysteinase like 1): (distended) WT + MO1-ahcyl1 ZDB-PUB-060616-32; (distended) WT + MO2-ahcyl1 ZDB-PUB-060616-32
- unm_m575: (curved) unm_m575<m575> (AB) ZDB-PUB-970210-3
- adrb2b (adrenoceptor beta 2, surface b): (curved ventral) TU + MO3-adrb2b + MO4-tp53 ZDB-PUB-210210-3
- usp24 (ubiquitin specific peptidase 24): (necrotic) WT + MO1-usp24 ZDB-PUB-100105-30; (curled) WT + MO1-usp24 ZDB-PUB-100105-30
- vwa8: (kinked) AB + MO1-vwa8 + MO2-vwa8 ZDB-PUB-211022-18; (increased curvature) AB + MO2-vwa8 ZDB-PUB-211022-18; (kinked) AB + MO2-vwa8 ZDB-PUB-211022-18
- rps4x: (bent) AB + MO1-rps4x ZDB-PUB-061229-22
- kcnk5b: (quality) kcnk5b<ty86d/ty86d> ZDB-PUB-060503-2
- col22a1: (curved ventral) AB/TU + MO2-col22a1 ZDB-PUB-131119-10
- zranb1b: (curled) AB + MO1-zranb1b ZDB-PUB-100105-30
- hoer: (curved ventral) hoer<m274/m274> (AB) ZDB-PUB-970210-18
- unm_tn223: (curved) unm_tn223<tn223> ZDB-PUB-060503-2
- stb: (curved) stb<tb241b/tb241b> ZDB-PUB-060503-2; (curved dorsal) stb<tb241b/tb241b> ZDB-PUB-970210-11
- gdf3: (curved ventral) AB + MO2-gdf3 ZDB-PUB-091101-26; (decreased length) AB + MO2-gdf3 ZDB-PUB-091101-26; (curved ventral) AB + MO1-gdf3 ZDB-PUB-091101-26; 2 more
- rpl11: (bent) AB + MO1-rpl11 ZDB-PUB-061229-22
- fas: (increased curvature) AB + MO1-fas ZDB-PUB-140730-3
- gja2: (slow muscle cell decreased contractility) WT + MO1-gja2 ZDB-PUB-111122-6; (decreased contractility) gja2<mi264/mi264> ZDB-PUB-111122-6
- dhx8: (curved) dhx8<hg9/hg9>; y1Tg (EKW) ZDB-PUB-120315-3; (increased curvature) EKW + MO2-dhx8 ZDB-PUB-120315-3; (curved) EKW + MO2-dhx8 ZDB-PUB-120315-3; 2 more
- cdc73: (curved ventral) cdc73<cz400/cz400> ZDB-PUB-100719-19
- ccnb1: (decreased size) ccnb1<tu21/tu21> ZDB-PUB-190402-8
- cep290: (curved) AB/TU + MO1-cep290 ZDB-PUB-210623-4; (curved ventral) cep290<uab18/uab18> (AB) ZDB-PUB-221220-6; (curved) AB/TU + MO7-cep290 ZDB-PUB-210623-4; 9 more
- wnt5a: (curved ventral) li1Tg + MO3-wnt5a ZDB-PUB-141210-11; (increased curvature) li1Tg + MO3-wnt5a ZDB-PUB-141210-11; (curved ventral) WT + MO2-wnt5a ZDB-PUB-141123-7; 3 more
- vcpip1: (curled) AB + MO1-vcpip1 ZDB-PUB-100105-30
- gata2a: (blood decreased amount) gata2a<um27/um27>; la2Tg/la2Tg ZDB-PUB-211001-5
- cpt: (quality) cpt<m282> (HK/AB) ZDB-PUB-060503-2; (ventral region decreased size) cpt<m586/m586> (AB) ZDB-PUB-970210-6; (quality) cpt<m346> (AB) ZDB-PUB-060503-2; 5 more
- poc1b: (curved) AB + MO3-poc1b ZDB-PUB-150719-2; (curved) AB + MO4-poc1b ZDB-PUB-150719-2; (curved) WT + MO2-poc1b ZDB-PUB-091221-11
- dnaaf11: (curved) dnaaf11<tg238a> ZDB-PUB-060503-2; (curved ventral) dnaaf11<hi3308Tg/hi3308Tg> ZDB-PUB-130726-12; (curved ventral) WT + MO2-dnaaf11 ZDB-PUB-090429-9; 4 more
- unm_m570: (curved ventral) unm_m570<m570> (AB) ZDB-PUB-970210-3
- poc5: (curved) AB + MO2-poc5 ZDB-PUB-150203-2; (curved) TL + MO3-poc5 ZDB-PUB-171223-8
- dnm2a: (bent) AB + MO1-dnm2a ZDB-PUB-121102-35; (myofibril disorganized) AB + MO1-dnm2a ZDB-PUB-121102-35; (curved) AB + MO2-dnm2a ZDB-PUB-130308-23
- scube2: (contractile muscle fiber patchy) scube2<ty97/ty97> ZDB-PUB-120529-12; (slow muscle cell decreased amount) scube2<ty97/ty97> ZDB-PUB-120529-12; (curved) scube2<as403/as403> (AB) ZDB-PUB-210401-11; 2 more
- rpl5a (ribosomal protein L5a): (morphology) AB + MO1-rpl5a ZDB-PUB-061229-22; (curved ventral) AB + MO1-rpl5a ZDB-PUB-160311-5
- unm_tz262b: (curved) unm_tz262b<tz262b> ZDB-PUB-060503-2
- cnbpa: (curved ventral) WT + MO1-cnbpa ZDB-PUB-070513-1
- stil: (curved) stil<cz65/+> (AB) ZDB-PUB-070629-19; (curved) stil<cz299/cz299> (AB) ZDB-PUB-070629-19
- scarna1: (bent) AB + MO1-scarna1 ZDB-PUB-150429-4
- col17a1a (collagen, type XVII, alpha 1a): (curved) WT + MO1-col17a1a ZDB-PUB-100806-2; (distended) WT + MO2-col17a1a ZDB-PUB-160121-9
- mtm1 (myotubularin 1): (bent) WT + MO1-mtm1 ZDB-PUB-090217-12; (decreased length) WT + MO1-mtm1 ZDB-PUB-090217-12
- dlx5a: (curled) WT + MO4-dlx5a ZDB-PUB-140527-6
- balh: (curved dorsal) balh<tp71d/tp71d> ZDB-PUB-970210-11; (bent) balh<tp71d/tp71d> ZDB-PUB-970210-11
- eif3f: (curled) AB + MO1-eif3f ZDB-PUB-100105-30
- klhl40b: (morphology) WT + MO1-klhl40b ZDB-PUB-130709-27
- golgb1: (kinked) WT + MO2-golgb1 + MO4-tp53 ZDB-PUB-170527-6; (kinked) WT + MO1-golgb1 + MO4-tp53 ZDB-PUB-170527-6; (kinked) WT + MO2-golgb1 ZDB-PUB-170527-6; 1 more
- camk2n2b: (kinked) WT + MO1-camk2n2b + MO4-tp53 ZDB-PUB-101011-53
- tob1a: (decreased length) TU + MO1-tob1a ZDB-PUB-070601-1; (kinked) TU + MO1-tob1a ZDB-PUB-070601-1; (malformed) TU + MO1-tob1a ZDB-PUB-070601-1
- pomt2: (kinked) WT + MO1-pomt2 ZDB-PUB-100518-14
- csrp1a: (decreased length) WT + MO1-csrp1a + MO2-csrp1a ZDB-PUB-070629-32
- unm_ta76a: (quality) unm_ta76a<ta76a> ZDB-PUB-060503-2
- abcc4: (curved ventral) abcc4<zf560/zf560> ZDB-PUB-140901-1
- aph1b: (decreased length) WT + MO1-aph1b ZDB-PUB-060210-19
- dcdc2b: (curved ventral) WT + MO1-dcdc2b ZDB-PUB-150106-3; (kinked) WT + MO1-dcdc2b ZDB-PUB-150106-3
- unm_m252: (curved) unm_m252<m252> (AB) ZDB-PUB-060503-2; (curved) unm_m252<m252> (AB) ZDB-PUB-970210-3
- ctps1a (CTP synthase 1a): (bent) AB + MO1-ctps1a ZDB-PUB-180923-1
- unm_th269: (curved) unm_th269<th269> ZDB-PUB-060503-2
- unm_ty103a: (curved dorsal) unm_ty103a<ty103a/ty103a> ZDB-PUB-970210-29; (curved) unm_ty103a<ty103a> ZDB-PUB-060503-2
- nol9: (erythroid progenitor cell decreased amount) nol9<sa1022/sa1022> ZDB-PUB-151202-3; (hematopoietic multipotent progenitor cell decreased amount) nol9<sa1022/sa1022> ZDB-PUB-151202-3; (hematopoietic multipotent progenitor cell decreased amount) nol9<sa1022/sa1022>; la2Tg ZDB-PUB-151202-3
- ccdc28b: (morphology) WT + MO1-ccdc28b ZDB-PUB-051214-11
- coro1a: (shape) WT + MO1-coro1a ZDB-PUB-120510-20; (decreased length) WT + MO1-coro1a ZDB-PUB-120510-20
- ttll11: (curved) ttll11<zf3547/zf3547> ZDB-PUB-210528-2; (kinked) WT + MO2-ttll11 ZDB-PUB-210528-2; (curved) WT + MO2-ttll11 ZDB-PUB-210528-2; 1 more
- psen1: (melanocyte decreased amount) WT + MO3-psen1 ZDB-PUB-090706-9; (morphology) WT + MO6-psen1 ZDB-PUB-170618-5; (decreased length) WT + MO1-psen1 ZDB-PUB-060210-19
- unm_dtbe4: (quality) unm_dtbe4<dtbe4> (TU) ZDB-PUB-060503-2
- adamts3: (decreased length) WT + CRISPR1-adamts3 + CRISPR2-adamts3 + CRISPR3-adamts3 + CRISPR4-adamts3 ZDB-PUB-220519-10
- foxa2: (curved ventral) foxa2<tv53a/tv53a> ZDB-PUB-970210-11; (curved) foxa2<tv53a/tv53a> ZDB-PUB-060503-2; (curved ventral) WT + MO1-foxa2 ZDB-PUB-101222-49
- mysm1: (curled) AB + MO1-mysm1 ZDB-PUB-100105-30
- dhx15: (increased curvature) dhx15<hg93/hg93> ZDB-PUB-191108-19; (increased curvature) dhx15<hg92/hg92> ZDB-PUB-191108-19; (curved dorsal) dhx15<zf3775/zf3775> (AB) ZDB-PUB-210603-48; 3 more
- rpgrip1l (RPGRIP1 like): (curved ventral) rpgrip1l<uab15/uab15> (AB) ZDB-PUB-221220-6; (curved dorsal) WT + MO1-rpgrip1l ZDB-PUB-100105-2
- sbno2a: (curved ventral) WT + MO1-sbno2a ZDB-PUB-111011-8
- rplp0: (bent) AB + MO1-rplp0 ZDB-PUB-061229-22
- ift172: (increased curvature) AB + CRISPR1-ift172 + CRISPR2-ift172 + CRISPR3-ift172 ZDB-PUB-221220-6; (curved ventral) WT + MO1-ift172 ZDB-PUB-081121-7; (curved ventral) ift172<uab11/uab11> (AB) ZDB-PUB-221220-6; 7 more
- ift56: (curved ventral) AB + CRISPR1-ift56 + CRISPR2-ift56 + CRISPR3-ift56 ZDB-PUB-221220-6; (increased curvature) AB + CRISPR1-ift56 + CRISPR2-ift56 + CRISPR3-ift56 ZDB-PUB-221220-6; (kinked) AB + MO2-ift56 ZDB-PUB-120702-38; 1 more
- obscnb (obscurin, cytoskeletal calmodulin and titin-interacting RhoGEF b): (decreased width) WT + MO3-obscnb + MO4-obscnb ZDB-PUB-091204-19; (decreased length) WT + MO2-obscnb ZDB-PUB-120106-16; (decreased length) WT + MO3-obscnb + MO4-obscnb ZDB-PUB-091204-19
- mapk14a: (curved dorsal) twu3Tg + MO1-mapk14a ZDB-PUB-101222-33
- pax9: (kinked) AB + MO2-pax9 + MO3-pax9 ZDB-PUB-140910-7
- gtpbp3 (GTP binding protein 3, mitochondrial): (curved) AB + MO1-gtpbp3 ZDB-PUB-160519-26
- wfs1b: (motor neuron absence of anatomical entity) wfs1b<sa16422/sa16422> (AB) ZDB-PUB-211019-4; (motor neuron spatial pattern) wfs1b<sa16422/sa16422> (AB) ZDB-PUB-211019-4; (motor neuron decreased length) wfs1b<sa16422/sa16422> (AB) ZDB-PUB-211019-4
- ufl1: (curved) WT + CRISPR1-ufl1 ZDB-PUB-220303-31
- ocrl: (kinked) AB/TU + MO4-ocrl ZDB-PUB-120503-10; (kinked) AB/TU + MO2-ocrl ZDB-PUB-120503-10
- neo1a: (increased curvature) WT + MO2-neo1a ZDB-PUB-110207-19
- ndr2 (nodal-related 2): (curved) ndr2<tf219/tf219> ZDB-PUB-060503-2; (curved) ndr2<m294/m294> (AB) ZDB-PUB-060503-2; (curved ventral) ndr2<tf219/tf219> ZDB-PUB-970210-11; 3 more
- ambra1b: (kinked) WT + MO2-ambra1b ZDB-PUB-130201-15; (kinked) WT + MO1-ambra1b + MO4-tp53 ZDB-PUB-130201-15; (curved) AB + MO1-ambra1b ZDB-PUB-140613-2; 2 more

Phenotype: post-vent region
Organism subdivision which is the part of the body posterior to the vent which includes the anal and caudal fins.
Identifier: ZFA:0001117
Parent terms: is a anatomical entity; is a organism subdivision
Child terms with annotated genes: caudal peduncle (1); caudal fin (366); anal fin (42); post-vent vasculature (410)
